chorismate mutase activity
Schizosaccharomyces pombe, Gene Ontology annotations

Catalysis of the reaction: chorismate = prephenate.

Identifier: GO:0004106
Parent terms: is a intramolecular transferase activity
Aspect: molecular function
Evidence codes: IBA biological aspect of ancestor; IEA electronic annotation; ISS sequence or structural similarity

Genes annotated directly (1):
- aro7 (chorismate mutase): enables, IEA; ISS; IBA
